Gene list: TG(20:2n6/18:3(6Z,9Z,12Z)/20:4(5Z,8Z,11Z,14Z))
Species: Homo sapiens
Database: Harmonizome dataset HMDB Metabolites of Enzymes
Link: http://www.hmdb.ca/metabolites/HMDB53474
Set type: metabolite
Association: protein-metabolite associations by manual literature curation
Measurement: association by literature curation

Genes (34):
APOA1 APOA4 APOA5 APOB APOC3 APOE CD36 CEL CES1 CETP CPT1A CPT1B CPT2 DGAT1 DGAT2 LIPA LIPC LIPE LIPF LIPG LPL MGLL MOGAT1 MOGAT2 MOGAT3
MTTP P4HB PLB1 PNLIP PNLIPRP1 PNLIPRP2 PNPLA3 PNPLA4 SLC27A1
